Compound: chlorothiazide
Species: Homo sapiens
Database: DSigDB
Evidence: text mining of abstracts

Genes named with it (20):
- ACE (angiotensin I converting enzyme): PMID 20456739, 21544512, 22790610, 20047629, 23686895, 20433545
- AGT (angiotensinogen): PMID 23734513, 23684652, 23165923, 23114965, 20194569, 21681384
- ALB (albumin): PMID 23734574, 21797795, 21801975, 20521162, 22786569, 20625077
- BEST1 (bestrophin 1): PMID 21613812, 21707445, 22560948, 20229807, 20144071, 22111325
- DDR2 (discoidin domain receptor tyrosine kinase 2): PMID 21635862, 20709440, 21526570, 21639406, 24164364, 24203508
- HBB (hemoglobin subunit beta): PMID 23804849, 19951965, 21649528, 23490288, 23028213, 22447467
- IFNAR1 (interferon alpha and beta receptor subunit 1): PMID 21635862, 22674100, 22099512, 21468197, 24164364, 20616453
- INS (insulin): PMID 22117097, 20229807, 23424237, 20498618, 24413860, 22447467
- MINDY3 (MINDY lysine 48 deubiquitinase 3): PMID 22331031, 20428001, 23943179, 21120027, 22099510, 20625077
- NR3C2 (nuclear receptor subfamily 3 group C member 2): PMID 24276318, 20368505, 24976062, 20016520, 21532114, 24599738
- OSR1 (odd-skipped related transcription factor 1): PMID 21321328, 21088576, 22949526, 20490538, 24039833
- PASK (PAS domain containing serine/threonine kinase): PMID 20555294, 21321328, 21167012, 21088576, 22949526, 21963515
- PRCP (prolylcarboxypeptidase): PMID 23152254, 20091662, 22116366, 20490538, 23146978, 23353631
- PTH (parathyroid hormone): PMID 20129746, 21382989, 21986511, 22571194, 24340056, 22278430
- SHBG (sex hormone binding globulin): PMID 21124326, 22844584, 20707758, 24378999, 22677181, 21881528
- SLC12A1 (solute carrier family 12 member 1): PMID 20458365, 21321328, 23177987, 23177987, 20808673, 20810575
- STK24 (serine/threonine kinase 24): PMID 23683032, 21088576, 22949526, 23235437, 24039833
- TAOK1 (TAO kinase 1): PMID 22080857, 20490538, 24694645, 20813865, 24266877
- TSC1 (TSC complex subunit 1): PMID 20229814, 21628937, 22245519, 21167012, 20490538, 23345488
- WNK4 (WNK lysine deficient protein kinase 4): PMID 23683032, 22080857, 20490538, 21963515, 24266877, 24039833
